congenital myopathy 16
Mus musculus, Rat Genome Database disease ontology annotations

A congenital myopathy that is characterized by onset of hypotonia and tremor in infancy and that has material basis in heterozygous mutation in the MYBPC1 gene on chromosome 12q23. Patients have mildly delayed walking, unsteady gait, proximal muscle weakness, and a high-frequency tremor of the limbs.

Identifier: DOID:0081348
Synonyms: CMYO16; CMYP16; Congenital Myopathy with Tremor; myogenic tremor; MYOTREM
Parent terms: is a autosomal dominant disease; is a congenital myopathy; is a Tremor
Evidence codes: IAGP association of genotype and phenotype; ISO sequence orthology

Genes annotated directly (1):
- Mybpc1 (myosin binding protein C, slow-type): IAGP from MouseDO; ISO from OMIM; ISO from ClinVar PMID:18414213
